Organism: Homo sapiens
Source: Enrichr library Rummagene transcription factors
Set type: gene sets mined from supplementary tables of open-access papers
Resource: https://rummagene.com/

Genes (211):
RPF1, DYRK1B, EIF6, DNTTIP2, ACTR3, PPIB, RPS12, NOP14, METAP1, RPS28, UTP14A, DKC1, RPL4, NHP2, SNRPD2, ARPC5L, DHX37, SNU13, RPL32, HSD17B4, UTP3, NIP7, RPS3A, RRP1B, RPL7A,
MPHOSPH10, PES1, CALM1, RPL15, SURF6, H3C14, DDX54, EXOSC9, NOL10, ADAR, WDR18, CTNNBL1, NONO, TBL3, EEF1A1, RPL22, DDX18, MTREX, SMC3, RPL8, SMC6, H2AC8, POLR1E, DDX24, LARP7,
PDCD11, FBL, RPL11, WDR3, RPS6, NOC4L, RPS14, MAK16, SSRP1, LRRC59, H2AC4, PPP1CA, RPL19, MCM3, RPL30, GNL3L, NOP10, VIM, EMG1, RPL9, NPM1, DDX31, KRR1, GNL3, RPL18,
MKI67, EXOSC6, DDX27, ANXA2, PCBP2, MDN1, DDX51, DDX47, RPL27A, DHX9, RPL6, NOP53, NOP58, H1-10, RRS1, WDR12, USP36, EIF2S2, NOC3L, POLR1B, RPS7, PSPC1, WDR74, HEATR1, DDX21,
RPS8, POLR1F, H1-2, SND1, DDX3X, ATP5F1B, EEF1A1P5, WDR43, DCAF13, POLR1G, RPL27, PWP1, H2AC21, ZNF593, RBM19, NGDN, H2BC5, UTP15, H3C15, RPL31, SNRPE, NOL8, RPL12, ARPC2, ILF3,
KDM2A, PPAN, DHX15, S100A10, PUM3, PWP2, RPL13, CSNK2B, EXOSC1, NUCLEOLIN, EBNA1BP2, UTP18, RRP9, LYAR, NAT10, DDX50, AATF, ACTB, CCAR1, DDX56, UTP20, RPL34, NOLC1, RPL3, RCC2,
BYSL, EXOSC2, WDR36, PARP1, SMURF2, TCOF1, WDR1, NOL6, RPS5, FUS, RBM28, FTSJ3, LAS1L, CEBPZ, SFPQ, NIFK, NOP56, RPS13, HNRNPM, GTPBP4, BOP1, ANXA2P2, POLR1A, BMS1, RPL23,
EXOSC8, RSL1D1, CBX5, PARVA, GAR1, DDX10, DDX52, RPL7L1, POLR1C, MYBBP1A, UBTF, WDR75, RPP30, UTP11, PELP1, UTP14C, DDX5, HNRNPK, ISG20L2, POP1, SRSF5, NOC2L, UTP4, WDR46, RPL10A,
ILF2, NOM1, RPL17, DDX17, PCBP1, PPAN-P2RY11, UTP6, H3C13, RRP8, MCM6, NOL11

Set: PMC5054126-mmc4.xls-SCX Mascot-Protein Identification By Mascot Databse Search From SCX Fractionated Samples SCX
Study: PMC5054126
